GO term: 1,4-alpha-glucan branching enzyme activity
Species: Canis lupus familiaris
Database: Gene Ontology annotations
Description: Catalysis of the transfer of a segment of a (1->4)-alpha-D-glucan chain to a primary hydroxyl group in a similar glucan chain.
Identifier: GO:0003844
Synonyms: 1,4-alpha-D-glucan:1,4-alpha-D-glucan 6-alpha-D-(1,4-alpha-D-glucano)-transferase activity; 1,4-glucan-6-(1,4-glucano)-transferase activity
Parent terms: is a hexosyltransferase activity
Aspect: molecular function
Evidence codes: IEA electronic annotation

Genes annotated directly (1):
- GBE1 (1,4-alpha-glucan branching enzyme 1): enables, IEA
